Organism: Mus musculus
Source: TISSUES (Jensen lab), knowledge channel; confidence from 1 to 5
Aspect: BrendaTissueOBO

Genes annotated directly: confidence 4, UniProtKB-RC (20):
Zfp367, Cd300a, Ptpru, Nudt21, Myh9, Ola1, Stap2, Ylpm1, Polr3k, Gnpnat1, Gpx1, Tnfrsf11a, Klf13, Ap2a2, Ankrd49, Rap2c, Celf1, Tnfsf14, Pomp, Rpl15

Term: CL-48 cell
Normal human fetal liver cell line.
Identifier: BTO:0005288
